Organism: Macaca mulatta
Source: Gene Ontology annotations
Aspect: biological process
Evidence codes: IBA biological aspect of ancestor; IEA electronic annotation

Genes annotated directly (2):
- PIGR (polymeric immunoglobulin receptor): involved in, IBA; IEA
- RAB17 (RAB17, member RAS oncogene family): involved in, IEA

GO term: immunoglobulin transcytosis in epithelial cells mediated by polymeric immunoglobulin receptor
The process of transporting polymeric IgA and polymeric IgM immunoglobulin, via transcytosis mediated by the polymeric immunoglobulin receptor (pIgR), from the basolateral surface to apical surface of an epithelial cell. At the apical surface the immunoglobulin binding portion of the pIgRis cleaved and remains bound to the transported immunoglobulin as secretory component (SC). The same process is used for the transport and excretion of IgA immune complexes to the luminal surface of the mucosa.
Identifier: GO:0002415
Synonyms: antibody transcytosis mediated by pIgR; immunoglobulin transcytosis mediated by pIgR
Parent terms: is a immunoglobulin transcytosis in epithelial cells; part of mucosal immune response
